Organism: Xenopus tropicalis
Source: Gene Ontology annotations
Aspect: biological process
Evidence codes: IEA electronic annotation

Genes annotated directly (2):
- snf8 (SNF8, ESCRT-II complex subunit): acts upstream of or within, IEA
- vps25 (vacuolar protein sorting 25 homolog): acts upstream of or within, IEA

Further genes annotated to more specific terms (21):
chmp1a, chmp1b, chmp2a, chmp2b, chmp3, chmp4b, chmp4c, chmp5, chmp6, leprot, mvb12a, ptpn23, stam, tmem50a, tmem50b, vcp, vps28, vps36, vps4a, vps4b, vta1

GO term: multivesicular body sorting pathway
A vesicle-mediated transport process in which transmembrane proteins are ubiquitylated to facilitate their entry into luminal vesicles of multivesicular bodies (MVBs); upon subsequent fusion of MVBs with lysosomes or vacuoles, the cargo proteins are degraded.
Identifier: GO:0071985
Parent terms: is a vesicle-mediated transport
Child terms with annotated genes: endosome transport via multivesicular body sorting pathway (23)
